Organism: Rattus norvegicus
Source: Gene Ontology annotations
Aspect: biological process
Evidence codes: ISO sequence orthology

Genes annotated directly (1):
- Htt (huntingtin): acts upstream of or within, ISO

GO term: neural plate formation
The formation of the flat, thickened layer of ectodermal cells known as the neural plate. The underlying dorsal mesoderm signals the ectodermal cells above it to elongate into columnar neural plate cells. The neural plate subsequently develops into the neural tube, which gives rise to the central nervous system.
Identifier: GO:0021990
Parent terms: is a anatomical structure formation involved in morphogenesis; part of neural plate morphogenesis
